Organism: Mus musculus
Source: Enrichr library ChEA 2022
Set type: target genes near binding peaks of a transcription factor in ChIP experiments
Resource: https://maayanlab.cloud/chea3/

Genes (1635):
Aacs, Abca2, Abca3, Abca7, Abcc10, Abcd3, Abhd2, Abi3, Abtb1, Acacb, Acad10, Acads, Acap3, Acbd5, Ache, Ccr10, Ccr9, Acsf3, Actb, Actg1, Actr3, Adam10, Adamts14, Adap1, Adar, Adcy9,
Adnp, Adprhl1, Aebp2, Aff1, Afg2a, Agtrap, Ahdc1, Ahnak, Aip, Ak2, Akap5, Akap7, Akap8l, Akna, Akt2, Aldh1a3, Aldoa, Alkbh4, Alkbh5, Alox12, Alox5, Alox5ap, Alpk2, Ambra1, Amz1,
Amz2, Ang, Angptl6, Ankhd1, Ankrd13a, Ankrd17, Ankrd24, Ankrd9, Anp32a, Anp32b, Anp32e, Aox1, Apoa1, Apoe, Appl1, Aprt, Arf6, Arfgef1, Arhgap22, Arhgap23, Arhgap30, Arhgef1, Arhgef11, Arhgef2, Arid1a,
Arid2, Arid3a, Arid3b, Arid4b, Arid5a, Arid5b, Arl8a, Arpc1b, Arpc3, Arpc5, Arrb1, Arrdc2, Arrdc3, Asb2, Aspg, Asphd2, Asprv1, Astl, Atf4, Atg16l2, Atg4b, Atl2, Atn1, Atoh8, Atp11b,
Atp11c, Atp13a2, Atp2a3, Atp2b1, Atp8b2, Atxn1, Atxn2l, Atxn7, Atxn7l2, Atxn7l3, Axin2, Axl, Azin1, B3galnt2, B3galt5, B3gnt2, B3gnt9, B4galnt1, B4galt5, Bace1, Bach1, Bahcc1, Baiap2, Banp, Baz1a,
Baz2a, Baz2b, Bbc3, Bbx, Bcan, Bcar1, Bcl2l11, Bcl3, Bcl7a, Bcl9, Bcl9l, Bcor, Bcorl1, Bend3, Best1, Bhlhe22, Bhlhe40, Bid, Birc2, Birc6, Blk, Bmi1, Bmp2k, Bmpr2, Bnip2,
Bnip3, Bok, Brd2, Brf1, Bsg, Btbd19, Btbd2, Btg2, C1qtnf6, C8a, Cacng2, Cacng3, Cacng4, Cacng6, Cacybp, Calm1, Calm2, Calm3, Camk2n2, Camkk2, Camta1, Capn1, Capn5, Caprin1, Carns1,
Cass4, Cbfa2t2, Cblc, Cbln3, Cbln4, Cbx7, Cbx8, Ccdc12, Ccdc14, Ccdc150, Ccdc9, Ccin, Ccnc, Ccnd1, Ccnd2, Ccnd3, Ccne2, Ccnf, Ccng2, Ccnl1, Ccrl2, Cd151, Cd164, Cd244a, Cd276,
Cd3d, Cd63, Cd69, Cd82, Cd9, Cdc37, Cdc42, Cdc42bpa, Cdk13, Cdk17, Cdk18, Cdk2ap1, Cdk2ap2, Cdk9, Cdkn1a, Cdkn1b, Cdkn2c, Cdx1, Cdx2, Cdyl, Ceacam16, Ceacam19, Cebpa, Cebpd, Cebpe,
Celf2, Celsr2, Cenpn, Cep135, Cerk, Cfl1, Chd2, Chd3, Chd4, Chd8, Chit1, Chpf, Chrdl2, Chrm4, Chrnd, Chst12, Cic, Cimip2b, Cirbp, Cited2, Ckb, Ckm, Cldn4, Clec11a, Clec4g,
Clic4, Clip2, Clk1, Clk3, Cln6, Clpb, Cltc, Cmtm7, Cnih2, Cnksr3, Cnot2, Cnot6, Col9a3, Comtd1, Coq10a, Coq2, Coro1a, Coro2b, Coro6, Cox5a, Cpa5, Cpeb2, Cpt1a, Creb1, Creb3l1,
Crebbp, Crebzf, Creld1, Crk, Crlf2, Cryba4, Crygn, Csf1r, Csf2ra, Csk, Csnk1e, Csnk1g2, Cspp1, Csrnp1, Ctcf, Ctdsp1, Ctdsp2, Ctdspl, Ctnnb1, Ctrb1, Cuedc1, Cuedc2, Cul4b, Cux1, Cxcl11,
Cxcr4, Cxcr5, Cxxc5, Cyb561, Cyb5r4, Cyp26b1, Cyp2w1, Cyth2, Daglb, Dalrd3, Dapk2, Dapk3, Dazap2, Dazl, Dbp, Dcaf5, Dcaf6, Dclre1a, Dctpp1, Dcun1d1, Ddi2, Ddx20, Ddx5, Ddx6, Dedd2,
Def6, Dennd2c, Dennd4a, Dennd4b, Dennd5b, Dgcr6, Dgke, Dgkz, Dhh, Hrh2, Dhx30, Dhx34, Dhx9, Dido1, Dip2a, Dap3, Dlst, Dlx3, Dmwd, Dnajb1, Dnajb14, Dnajb5, Dnajb8, Dnajb9, Dnajc9,
Dnmt3a, Dohh, Dok2, Dok4, Dok7, Gpt, Dpf1, Dpp4, Dtx3l, Dusp2, Dusp4, Dusp6, Dusp7, Dvl2, Dync2li1, Dyrk1a, Dyrk2, Dyrk3, E2f2, E2f3, E2f8, Ebp, Ece1, Ech1, Edaradd,
Eef1a1, Eef2, Efna4, Egfl7, Egln3, Egr1, Egr2, Egr3, Ehhadh, Eif4a1, Eif4e, Eif4ebp1, Eif4g2, Eif5, Elf2, Elf3, Elf4, Elfn2, Elk4, Elmo1, Elovl3, Elovl5, Elovl6, Elp3, Emid1,
Emp3, Endog, Epc1, Epha2, Epor, Erbb3, Esco1, Espn, Erf, Etnk2, Etv3, Etv4, Etv6, Evi5, Exosc2, F2r, F2rl2, Fam110a, Fam151a, Fam169a, Fam185a, Fam193b, Fam20b, Fbp1, Fbrs,
Fbxl15, Fbxl18, Fbxl22, Fbxl3, Fbxo11, Fbxo2, Fbxo31, Fbxo46, Fcho1, Ffar2, Fgd3, Fgd5, Fgf17, Fgf18, Fgf22, Fgf3, Fgfbp3, Fibcd1, Figla, Fkbp4, Fkrp, Fli1, Flnb, Flot1, Flrt1,
Fmnl1, Fmnl2, Fndc5, Fndc7, Fos, Fosb, Foxd4, Foxj2, Foxo1, Foxo3, Foxred2, Foxs1, Frmd6, Fryl, Fscn1, Fstl3, Furin, Fut7, Fuz, Gaa, Gabpb2, Gabrr2, Gale, Galk1, Galnt1,
Galnt6, Galnt7, Galr1, Galr3, Gapdh, Gapvd1, Gas2l2, Gas2l3, Gata2, Gbgt1, Gbx1, Gbx2, Gclc, Gclm, Gcnt2, Gcnt4, Gdf15, Gem, Get4, Gga1, Galt, Gins2, Git1, Glis2, Gls,
Gna15, Gnai2, Gnaz, Gnb2, Gne, Gng12, Gng2, Gng7, Gnptab, Golga5, Gorasp1, Gorasp2, Gp1bb, Gp5, Gpa33, Gpat2, Gpbp1, Gpr137, Gpr141, Gpr179, Gpr20, Gpr68, Gpr84, Gpsm3, Gpx4,
Gpx6, Gramd4, Grap2, Grhl3, Grhpr, Gria2, Grifin, Grin1, Grip2, Grk6, Grm4, Grn, Grtp1, Gse1, Gsg1, Gsk3b, Gspt1, Gstm2, Gstz1, Gtf2a1, Gtf2b, Gtf2ird1, Gtf2ird2, Gtf3c5, Gtpbp3,
Gtpbp4, Gtse1, Guk1, Habp4, Hbp1, Hcfc1, Hdac10, Hdac5, Hdac7, Hdgf, Hdhd3, Hdlbp, Herpud1, Hes1, Hes3, Hes6, Hes7, Hexb, Hexim2, Hgfac, Hhex, Hic2, Hip1, Hipk3, Hivep1,
Hivep2, Hk2, Hmga1, Hmga2, Hmgb1, Hmox1, Hnrnpa0, Hnrnpa2b1, Hnrnpab, Hnrnpd, Hnrnpf, Hnrnph3, Hnrnpk, Hnrnpl, Hnrnpu, Hnrnpul2, Homer1, Homez, Hopx, Hoxa7, Hoxd12, Hp1bp3, Hpgds, Hpn, Hrc,
Hs1bp3, Hsf2bp, Hsp90aa1, Hsp90ab1, Hspa12b, Hspa4l, Hspa5, Hspa8, Hspd1, Htra3, Huwe1, Iars2, Ibtk, Icam5, Id2, Ier2, Ier5, Iffo1, Ifi30, Ifitm5, Ifnar2, Ifngr2, Igf2bp3, Igsf21, Igsf8,
Ikzf2, Il10, Il17c, Il17d, Il17ra, Il17rd, Il3ra, Il9, Impact, Inf2, Ing1, Ing2, Inhbc, Inpp4a, Inpp5d, Insig2, Insm2, Ints1, Intu, Ip6k2, Ip6k3, Irf2, Irf2bp1, Irf2bp2, Irgq,
Irx5, Isg15, Islr2, Itga2b, Itgb7, Itprip, Ivns1abp, Jag2, Jak2, Jarid2, Jmy, Junb, Jund, Katnal1, Kazald1, Kcmf1, Elk3, Kcnj6, Kcnn1, Kcnn3, Kcnn4, Kcnq5, Kctd1, Kctd10, Kctd12,
Kctd15, Kctd17, Kctd20, Kdm4c, Kdm5a, Kdm5b, Kdm6b, Kif14, Kif17, Kif18b, Kif21b, Kif2a, Kiss1, Klc2, Klf1, Klf10, Klf11, Klf13, Klf15, Klf3, Klf6, Klf7, Klhdc9, Klhl15, Klhl17,
Klhl21, Klhl23, Kpna3, Kpna4, Kpnb1, Krit1, Kti12, Ktn1, Lag3, Lamc1, Lamc3, Lancl2, Laptm5, Lats2, Lbr, Lbx1, Lcmt2, Lcn9, Lctl, Ldb1, Ldlrap1, Lef1, Lemd2, Leo1, Letm2,
Lfng, Lgr5, Lhfpl4, Lhpp, Lhx3, Lima1, Limd1, Limk1, Lin54, Lin7b, Litaf, Llgl2, Lmf2, Lmna, Lmnb1, Lmo2, Lmo4, Lnx2, Lonrf1, Lpcat3, Lpin2, Lrch4, Lrp10, Lrp12, Lrp6,
Lrp8, Lrrc25, Lrrc41, Lrtm2, Lsr, Ltb, Ltbp3, Ltc4s, Luc7l2, Lyl1, Lysmd4, Lyzl4, Maff, Mafk, Maml3, Man1c1, Map1lc3b, Map3k1, Map3k12, Map3k6, Map4k4, Mapk11, Mapk6, Mapkapk2, Mapkapk3,
Marcksl1, Masp2, Mat2a, Matk, Matr3, Mavs, Maz, Mchr1, Mcl1, Mcm4, Mcm7, Mctp1, Mdc1, Mdk, Med10, Med13l, Med4, Mef2a, Mef2b, Mefv, Mepce, Metrnl, Mettl9, Mex3a, Mex3b,
Mex3c, Mfng, Mgat4a, Micall2, Midn, Mier1, Miox, Mknk2, Mlec, Mllt10, Mllt3, Mllt6, Mmd, Mmp28, Mnt, Mocs3, Mgat1, Morc3, Morf4l1, Morf4l2, Morn1, Mospd3, Mpo, Mpzl1, Mrgpre,
Mrpl21, Mrpl37, Mrpl48, Mrps21, Msh4, Msra, Mthfd1l, Mtif3, Mtmr12, Mvk, Mxd3, Mxi1, Myadm, Myb, Mybpc2, Mybpc3, Mycn, Myd88, Myl6b, Mylk2, Mylk3, Myo18a, Myo1c, Myo1g, Myo1h,
Myo5b, Myo5c, Myoz1, Myoz3, N4bp2, Naa50, Nab2, Nap1l1, Nat14, Nat8l, Nbeal2, Ncf1, Ncoa2, Ncoa3, Ncoa4, Ncor2, Ncs1, Ndrg1, Ndst2, Ndufb7, Nefh, Nek1, Neto2, Neu4, Neurog1,
Nfam1, Nfat5, Nfatc1, Nfe2, Nfe2l1, Nfe2l2, Nfic, Nfil3, Nfkb1, Nfkb2, Nfkbia, Nfkbil1, Nfkbiz, Nfyc, Nherf4, Ninj1, Nkd1, Nktr, Nlrx1, Nmt2, Nol12, Myc, Nop10, Nos3, Nosip,
Notch1, Notch2, Noxa1, Npas4, Nptxr, Nr1d2, Nr1i3, Nr2f6, Nr3c1, Nr4a1, Nr4a2, Nr4a3, Sf1, Nrbp1, Nrip1, Nrip3, Nrsn2, Nsd1, Nsmce1, Nt5c2, Ntng2, Nuak1, Nudt14, Nudt17, Numa1,
Nup153, Nup160, Nup50, Nxnl1, Oaz2, Odc1, Odf2, Oit3, Oplah, Optn, Ormdl3, Osbpl1a, Osbpl5, Osbpl8, Osgin1, Otub2, P2ry6, Pabpc1, Pabpn1l, Pacs1, Pacs2, Pacsin2, Padi4, Paics, Paip1,
Pan3, Pank1, Paqr7, Park7, Parp16, Parp3, Parp8, Parvg, Paxip1, Pbx3, Pcbp1, Pcgf2, Pcgf5, Pcif1, Pdcd1, Pdcd4, Pde3b, Pde4a, Pde4d, Pdgfa, Pdgfb, Pdik1l, Pdlim5, Pdlim7, Pdp1,
Pds5a, Pds5b, Pdyn, Pdzk1, Pdzk1ip1, Pear1, Pebp4, Pex3, Pex6, Pfkp, Pfn1, Pfn3, Pgls, Phc1, Phc2, Phf13, Phf2, Phf23, Phf3, Phip, Phlda1, Phlda3, Phldb1, Phlpp1, Pik3ip1,
Pik3r3, Pik3r6, Pim1, Pim2, Pim3, Pip5k1c, Pitpnc1, Pitpnm1, Pkn2, Pkn3, Pla2g12a, Pla2g2e, Pla2g6, Plcg1, Plec, Plekhg2, Plekhg3, Plekhg5, Plp2, Plxnc1, Plxnd1, Pmepa1, Pnkp, Pnma3, Pnrc1,
Pnrc2, Pofut2, Pofut4, Poll, Polr2c, Polr2e, Polr2j, Polr3h, Pomp, Pop7, Ppargc1b, Ppia, Ppm1f, Ppme1, Ppp1r15a, Ppp1r15b, Ppp1r16b, Ppp1r3e, Ppp2ca, Ppp2r3a, Ppp2r5c, Ppp3ca, Ppp3cb, Prdm11, Prdm15,
Prex1, Prkab1, Prkcd, Prkch, Prkcz, Prmt5, Prr12, Prr15l, Prr5, Prr7, Prrt3, Prss16, Prss38, Prss8, Psd4, Psma7, Psrc1, Pstpip1, Ptch1, Pten, Ptger4, Pgf, Ptgs1, Pth1r, Pth2,
Ptma, Ptms, Ptov1, Ptp4a2, Ptp4a3, Ptpmt1, Ptpn21, Ptpn9, Ptprc, Ptprf, Ptprn, Ptprs, Puf60, Pura, Purb, Pvr, Pycr2, Pygm, Pygo2, Qrich1, Rab11fip5, Rab17, Rab20, Rab33b, Rab4b,
Rabepk, Rabgef1, Rabggtb, Rac1, Rac2, Rad17, Rad52, Rai14, Ralbp1, Ralgds, Raly, Ran, Ranbp6, Rap1b, Rap1gap2, Rap1gds1, Rap2b, Rapgef3, Rara, Rarg, Rasa1, Rasa4, Rasgrp2, Rassf1, Rassf2,
Rbm14, Rbm38, Rbm39, Rbpj, Rcbtb2, Rcc2, Rcn3, Rcor1, Rcor2, Rcor3, Rcsd1, Rd3, Rdh5, Reep3, Relt, Repin1, Rere, Rest, Rev1, Rev3l, Rexo1, Rfk, Rfx5, Rfx7, Rfx8,
Rgs7bp, Rhbdd2, Rhbdd3, Rhbdf2, Rhcg, Rhob, Rhoc, Rhof, Rilpl2, Rimbp3, Rinl, Ripk1, Ripply3, Rmnd5a, Rnf121, Rnf125, Rnf138, Zfp36, Rnf144a, Rnf150, Rnf169, Rnf180, Rnf217, Rnf220, Rnf38,
Rnf39, Rnf44, Rp9, Rpf2, Rpl10l, Rpl12, Rpl14, Rpl21, Rpl29, Rpl34, Rpl38, Rpl6, Rpl7, Rpl8, Rps15a, Rps19bp1, Rps28, Rptor, Rreb1, Rrm2, Rrp12, Rsbn1, Rtel1, Rtn4r, Rufy1,
Runx1, Runx3, S100a11, S100pbp, S1pr1, S1pr3, S1pr4, Sack1a, Sack1h, Samd1, Samd4b, Sart1, Sbk1, Sbno2, Scamp1, Scgb1a1, Scn5a, Scrib, Scrn2, Scube1, Sdc1, Sdhb, Sec16a, Sec22c, Sec31a,
Sec63, Selenbp1, Selplg, Sema3b, Sema3g, Sema4b, Sema4c, Sema7a, Senp6, Sephs1, Sertad1, Sertad2, Set, Setd7, Setx, Wbp4, Sfmbt1, Sfn, Sft2d3, Sfxn3, Sgpl1, Sgsh, Sgtb, Sh2b1, Sh2b2,
Sh2d3c, Sh3bgrl3, Sh3bp1, Sh3tc1, Sh3tc2, Shank1, Shc3, Shisa2, Shkbp1, Shroom1, Siah2, Sigirr, SIGLEC5, Sin3a, Sipa1, Sipa1l1, Sipa1l3, Sirt4, Sirt5, Sirt7, Six1, Six4, Ski, Sla2, Slc11a1,
Slc11a2, Slc12a5, Slc16a8, Slc17a7, Dda1, Slc20a1, Slc22a23, Slc25a23, Slc25a28, Slc25a33, Slc25a39, Slc25a42, Slc25a5, Slc29a4, Slc30a1, Slc34a1, Slc34a3, Slc35b2, Slc35b3, Slc35d2, Slc35e4, Slc38a1, Slc38a2, Slc39a10, Slc39a13,
Slc39a14, Slc39a3, Slc3a2, Slc41a3, Slc43a1, Slc44a4, Slc45a3, Slc48a1, Slc6a6, Slc6a9, Slc7a1, Lat2, Slco4a1, Slmap, Smad2, Smad3, Smad5, Smad6, Smad7, Smagp, Smap2, Smarca4, Smarca5, Smarcc2, Smarce1,
Smc4, Smcr8, Smo, Smtn, Smug1, Snai1, Snn, Sntg1, Snx31, Snx4, Snx8, Soat2, Socs1, Socs3, Sox18, Sox4, Sox7, Sp140, Sp3, Sp4, Sp7, Spaca4, Spag1, Spata2, Spata20,
Spata3, Spats2, Speg, Sphk2, Spred1, Spred2, Spry4, Spsb1, Spsb2, Srcin1, Srebf1, Srgap2, Srl, Srp14, Srrm3, Ss18, Ss18l1, Ssbp2, Ssbp4, Ssr1, Sstr4, St3gal1, St6galnac6, Stag2, Stat5a,
Stim1, Stk11, Stk24, Stk4, Stk40, Stmn1, Strn3, Stx16, Stx1a, Stx3, Sub1, Suds3, Sult2b1, Sun1, Sun2, Susd3, Syncrip, Syngr1, Syngr2, Syp, Tab1, Tac4, Tacc1, Taco1, Taf5l,
Taf8, Tagap, Tal1, Taok3, Tapbp, Tas1r2, Tas1r3, Tbc1d1, Tbc1d13, Tbc1d14, Tbc1d22a, Tbc1d8, Tbc1d9, Tbc1d9b, Tbkbp1, Tbl1xr1, Tbx6, Tcf3, Tcf7, Tdrd1, Tdrd3, Tdrd7, Tef, Tesc, Tesk1,
Tet3, Tex264, Tfdp1, Tff3, Tgfb1, Tgfbrap1, Tgif1, Tgm1, Thap3, Thoc1, Thra, Thrap3, Tiam1, Timm13, Tiparp, Tjp3, Tlcd1, Tle2, Tle3, Tle4, Tle6, Tm6sf2, Tm9sf1, Tm9sf4, Tmbim1,
Tmc6, Tmem115, Tmem119, Tmem121, Tmem123, Tmem125, Tmem131, Tmem158, Tmem161a, Tmem164, Tmem184a, Tmem184b, Tmem185b, Tmem190, Tmem38a, Tmem40, Tmem59l, Tmem65, Tmpo, Tmprss6, Tnfaip3, Tnfaip8, Tnfrsf18, Tnip2, Tnni1,
Tnrc18, Tns4, Tnxb, Tob1, Tob2, Tom1, Topors, Tor1a, Tor1aip1, Tor2a, Tox2, Tpm1, Tpm3, Tpra1, Tprn, Tpst2, Tpt1, Traf1, Trappc9, Trib1, Trim24, Trim28, Trim33, Trim35, Trim41,
Trim55, Trim56, Trim7, Trim8, Trio, Trmt112, Trmt2a, Trnp1, Trpm1, Trpm2, Trpm8, Trpv2, Trpv4, Trrap, Tsc22d1, Tsc22d2, Tsc22d4, Tshz1, Tspan4, Tspan5, Tspyl1, Ttbk1, Ttc39a, Ttll1, Tuba1b,
Tuba8, Tubb2a, Tug1, Twf2, Txndc11, Txnip, U2af2, Ubac1, Ubc, Ube2d3, Ube2g1, Ube2g2, Ube2n, Ubr5, Ubtd1, Ubxn11, Ucp2, Uhrf1, Ulk1, Unc13a, Unc13d, Unc45b, Upf3a, Upk3b, Usp11,
Usp42, Usp44, Usp48, Usp49, Usp7, Uspl1, Utp3, Utrn, Vamp1, Vamp8, Vav1, Vav2, Vegfa, Vgf, Vkorc1l1, Vmac, Vps13d, Vps37a, Vps37c, Vstm2l, Vwa1, Wbp1, Wdr13, Wdr18, Wdr26,
Wdr5, Wfdc11, Wfs1, Whamm, Wnk1, Wnk2, Wnt6, Wnt7b, Wnt9a, Wsb1, Xbp1, Xkr7, Yaf2, Yif1a, Yipf2, Yod1, Ywhae, Ywhaq, Ywhaz, Yy1, Zap70, Zbed4, Zbtb1, Zbtb16, Zbtb2,
Zbtb3, Zbtb37, Zbtb38, Zbtb42, Zbtb7a, Zbtb7b, Zc3h4, Zcchc14, Zcchc2, Zdhhc12, Zer1, Zfand5, Zfand6, Zfat, Zfc3h1, Zfhx3, Zfp36l1, Zfp36l2, Zfpm1, Zfx, Zfyve21, Zhx2, Zmiz1, Zmiz2, Zmym3,
Zmynd11, Zmynd8, Znrf2, Znrf3, Znrf4, Zpbp2, Sp2, Zswim6, Zzz3

Gene set: TCF7 22412390 ChIP-Seq EML Mouse
Study: PMID:22412390
